MP:0002768 small adrenal glands
Mus musculus, Enrichr library MGI Mammalian Phenotype 2017

Set type: genes associated with a phenotype

Genes (25):
- Ddost (dolichyl-di-phosphooligosaccharide-protein glycotransferase)
- Nr3c1 (nuclear receptor subfamily 3, group C, member 1)
- Nr5a1 (nuclear receptor subfamily 5, group A, member 1)
- Rsad1 (radical S-adenosyl methionine domain containing 1)
- Cxcr2 (C-X-C motif chemokine receptor 2)
- Spop (speckle-type BTB/POZ protein)
- Acd (adrenocortical dysplasia)
- Atp6v1b2 (ATPase, H+ transporting, lysosomal V1 subunit B2)
- B4galt1 (UDP-Gal:betaGlcNAc beta 1,4- galactosyltransferase, polypeptide 1)
- Psph (phosphoserine phosphatase)
- Fbxo9 (F-box protein 9)
- Npc2 (NPC intracellular cholesterol transporter 2)
- Serp1 (stress-associated endoplasmic reticulum protein 1)
- Acvr1b (activin A receptor, type 1B)
- Gpc2 (glypican 2 cerebroglycan)
- Hmga2 (high mobility group AT-hook 2)
- Eya4 (EYA transcriptional coactivator and phosphatase 4)
- Avpr1b (arginine vasopressin receptor 1B)
- Nxn (nucleoredoxin)
- Pbx1 (pre B cell leukemia homeobox 1)
- Coa5 (cytochrome C oxidase assembly factor 5)
- Abcb9 (ATP-binding cassette, sub-family B member 9)
- Pomc (pro-opiomelanocortin-alpha)
- Foxd1 (forkhead box D1)
- Man2b2 (mannosidase 2, alpha B2)
